lymphocyte generic cluster (M60)
Homo sapiens, Blood transcription modules (Li and others, 2014)

Genes (17):
- CLIP4 (CAP-Gly domain containing linker protein family member 4)
- NAV1 (neuron navigator 1)
- GAB1 (GRB2 associated binding protein 1)
- CHI3L2 (chitinase 3 like 2)
- CD19 (CD19 molecule)
- BANK1 (B cell scaffold protein with ankyrin repeats 1)
- DIPK1B (divergent protein kinase domain 1B)
- CD28 (CD28 molecule)
- PRKCZ (protein kinase C zeta)
- DTX3 (deltex E3 ubiquitin ligase 3)
- DHCR24 (24-dehydrocholesterol reductase)
- LARGE1 (LARGE xylosyl- and glucuronyltransferase 1)
- CCN2 (cellular communication network factor 2)
- SH2D2A (SH2 domain containing 2A)
- MEF2C (myocyte enhancer factor 2C)
- ADARB1 (adenosine deaminase RNA specific B1)
- CD2 (CD2 molecule)
